Gene list: Vaginal cancer
Species: Homo sapiens
Database: Enrichr library Rare Diseases AutoRIF Gene Lists
Set type: genes associated with a disease
Resource: https://amp.pharm.mssm.edu/geneshot/

Genes (122):
ACE, ACR, AFP, AGA, AHR, AMH, ANG, APC, ARC, ASL, BAD, BCR, BRAF, BRCA1, BRCA2, C2, CAD, CADM1, CASP3, CAST, CCR5, CCS, CD34, CD4, CD99,
CDKN2A, CDX2, CEACAM5, CFP, CGA, CHIA, CHM, CIC, CKAP4, CPO, CRP, CTNNB1, CYP19A1, EFS, EGFR, ESR1, FES, FOXP3, FUS, GAN, GATA3, GP5, GP6, GPI, HAL,
HBM, HLA-G, HMGA2, HOXA11, HP, IL10, ITCH, KIT, KRAS, KY, LBP, LCT, LIPA, MAL, MARCO, MBP, MCM2, MIB1, MIP, MKI67, MLH1, MOK, MPG, MPL, MSC,
MSH2, MSH6, MUC16, MUC6, MYC, NODAL, NPS, NRAS, OSCAR, PAX1, PAX2, PAX8, PCNA, PGR, PIK3CA, PLN, PMS2, POLE, POR, PREP, PTEN, PTGS2, PTS, PVR, REN,
RHO, RRH, RUNX1, SCT, SHBG, SLN, SLPI, SOX1, SPR, SRI, STH, TG, TGFB1, TLE5, TNF, TNN, TOP2A, TP53, TP63, TTR, VIP, WT1
